UDP-N-acetylglucosamine metabolic process
Homo sapiens, Harmonizome dataset GO Biological Process Annotations 2025

The chemical reactions and pathways involving UDP-N-acetylglucosamine, a substance composed of N-acetylglucosamine, a common structural unit of oligosaccharides, in glycosidic linkage with uridine diphosphate. (Gene Ontology, GO_0006047)

Link: http://amigo.geneontology.org/amigo/term/GO:0006047
Set type: biological process
Association: gene-biological process associations from curated gene annotations
Measurement: association by literature curation

Genes (11):
UAP1 GNPDA2 GFPT1 GNPDA1 PGM3 SLC35A3 GFPT2 AMDHD2 UAP1L1 NAGK B4GALNT2
